Set: Euteleostomi: Bony vertebrates (part 3 of 3)
Species: Homo sapiens
Database: Enrichr library HomoloGene
Set type: genes grouped by the oldest clade in which they have homologs
Resource: http://www.ncbi.nlm.nih.gov/homologene

Genes, continued:
IGSF21, TJP1, APLP1, SRGAP2, KAT6B, IFI44, SSPN, PHLDA1, GPC6, LRAT, LOC100996634, NRIP2, LPCAT4, LIX1, ANKRD45, CALHM1, CFI, MTCL1, ARVCF, POLG2, SFMBT2, LHX9, SOX11, CDKN3, TRADD,
WDR62, MEST, ZNF462, CUL9, FRS2, APOA4, R3HDM4, RHOH, PPP1R10, GPR21, RHBDL1, TDRKH, MLC1, HOXB8, LAMC3, C14orf119, QRICH1, HRH3, CNPY2, C5orf63, KLHL6, TYR, PRDM10, PRRG1, CEP89,
GPSM1, GNAL, KIF20A, FKBP10, RNF157, DPY30, CGN, GNG5, MEGF9, NHLH2, PAQR7, MYO1H, BCL9, SHANK2, LLGL2, ELF1, MTF1, ZC2HC1C, CAPS2, EDNRA, PEBP4, NTNG2, SLC30A8, ALX4, CCDC85B,
TMEM39B, LRRC28, GRK7, GTF3C1, CASTOR2, HAPLN3, VCAM1, GPR37L1, RAPGEFL1, TBR1, FOXA1, SLC10A1, IFFO1, TTLL11, CHRNB3, PHF13, CPPED1, APAF1, MRTFB, CBX7, DOT1L, SLC4A10, PDZD2, LDB1, CACNB3,
ADIPOQ, SIRT3, RNF213, MTMR12, CFAP157, VWC2L, ADAM22, ATP5PF, TANK, PDE9A, RUNX1T1, PAX9, BLK, ITPRID2, FUT7, HPS3, MDGA2, GRAP2, FRY, HDAC4, EPHA6, CABCOCO1, ANXA2, HOXC11, ANLN,
THBS3, NOL12, CTIF, TMEM107, NPTXR, G3BP1, INKA2, TCIM, GEMIN7, CKMT1B, WDFY1, ZNF385B, DNAJB9, RNPEP, TSEN15, LAMTOR4, GM2A, MAMDC2, MFHAS1, HOXB7, TOX, KCTD4, DLGAP3, DDRGK1, IL1RAPL1,
RRAGD, GRM2, NHS, CFB, IREB2, UBFD1, PPP1R2, RTN1, TIMP2, PAPPA, SYT10, CYP20A1, SEMA4G, NPPC, PLEKHG3, ZFAT, KLHDC8B, SOX18, SLC18A1, SNCB, ADGRB3, MYPN, IRF6, SOX5, VARS2,
ANKRD16, AAGAB, PACS1, STAB1, MMP11, SYN2, MIS18A, LRRC2, ZNF750, ST8SIA3, FBXO46, SLC45A3, TRUB1, IL22RA2, CDC25A, UQCC2, SNAP47, LRRC32, SMIM19, ABRAXAS1, GMEB2, FBLN7, SLCO3A1, CHAD, PTAR1,
APOBEC2, LMO2, STYX, PFDN1, PHF20L1, GALNT17, SHFL, TMEM175, APPL1, TMEM131L, RASIP1, SLC9A7, RSPO4, BLVRA, C10orf53, ASB2, NEU3, BRD2, NFATC4, TSSK6, FKBP3, CRTAC1, CTXN3, NDUFAF2, SYNCRIP,
PDZRN4, SNX19, RET, STMN4, LRRC45, IRF8, RPUSD4, ITGA5, HMOX2, SCN4A, FUBP1, ASXL2, ATXN1, NAT16, NAV2, BARHL2, SMIM13, PTX4, PARP4, PRKCH, PLEKHO1, LGALS3BP, CPED1, SMURF1, GFI1B,
ZMYND11, TGFBRAP1, REPS2, POU3F3, PDE3A, TMPO, SLC5A9, ABCA2, NR2C2, ZBTB41, FBXO41, RFFL, LPIN2, EMILIN3, UPF3B, RD3, AZI2, SPSB1, CEBPD, VIT, PTBP2, SHISAL2A, JAK3, POPDC1, LHFPL2,
PIAS2, CDH24, DTX3, SASH1, CEBPG, MUC5AC, SZT2, ARHGAP12, RPA3, CLU, CBX5, TOMM34, DLX6, GRIA1, ATAD2B, CYSLTR2, IGDCC3, SACS, TP63, SYNGAP1, GABRA4, USP18, ACOT1, DOCK11, FOXL2,
ELP6, KIF26B, SENP1, EPM2A, RCOR3, ALDH16A1, SYNDIG1L, SOSTDC1, CIRBP, GRIN2A, GATA4, FBXO16, SPRYD4, BCAR1, PITX3, SOX1, C2CD2, USP43, PTPN3, DENND2D, BACC1, DNTTIP1, GDPD5, NKD1, TBC1D25,
TRIR, WNT11, SLC13A5, ERCC6L2, VWA5A, INS, DRD5, STAB2, PLPP2, SLC52A2, VRK2, SLC12A7, AGFG1, TMEM169, USP28, YTHDF3, CFAP221, RBP1, MTNR1B, COLGALT1, SHISAL1, ZNF711, CMC2, SLC60A1, SPIC,
P2RY10, PIK3CG, MSANTD4, SEMA3D, VWC2, CBX8, YTHDF1, CYBA, GLDN, CACNG4, ATOH7, UPK1A, TMUB2, RAD51AP1, SYDE2, SLC43A1, DMTF1, CLEC4E, MAP6, SFRP1, SDC4, MYC, CORIN, ADRA1B, PLEKHM1,
BSX, ATF2, HPS6, OSBPL10, FOLR1, IGFBP7, CDH12, OLFM4, DLG4, MMP20, ASZ1, C2orf80, PROK2, VEGFA, PPL, TCF3, UQCC6, OPRK1, LRRC1, ETS1, NR1D2, VASN, IKZF1, RIPOR1, GJC1,
KIF25, KHDRBS2, ARMC10, SCIN, RAB19, TUT1, ZFP36L1, GP1BB, NICN1, FGF4, PANK2, IGSF11, GTF2IRD1, NR3C2, PDZD8, CDCA7, SURF2, PPP1R9B, RMDN3, KERA, SAFB, AHI1, GABRA1, FBXO36, RIC3,
KCNK13, CLEC4M, SLC43A2, RSPH10B2, ILDR1, FAM193A, HDX, SEMA5A, ARR3, DOC2B, C10orf88, DEAF1, NEIL1, BNIPL, ARHGEF28, REEP1, PRDM11, DOC2A, FZD4, RSPH1, ANKRD50, GOLGA4, XKR7, LPAR4, KANK2,
ITGAM, RFX1, PACC1, ANKRD6, ARHGEF6, SKI, PLIN1, ADAMTS16, RREB1, PERP, EFNA4, CPAP, FGF14, DIO3, TARBP2, LIN52, TGFBR2, HTR3A, ATAD2, MSRB1, PDE4B, KCNC4, FHOD3, C4A, H2BC21,
NKX2-8, GIT1, FSTL1, PHOX2A, PTGS1, GCG, SNCG, LRIG2, TMEM88, CHURC1, CARMIL3, HTR2B, BHLHE40, RGS14, CYP11A1, STARD13, ARHGEF17, MTF2, NKAIN4, PYM1, SMIM14, NUFIP1, MYO3B, SYT3, ZNF32,
DKK1, PDGFB, GLIS3, AKAP6, KCNA5, GXYLT1, RPP21, TEP1, TMEM163, LEPROT, DTNBP1, ACACB, NQO1, OLFML1, FAM163A, DCN, STPG2, TMEM260, LRTM1, NR0B2, MMP19, MAGI3, MPP3, NDUFS5, TMEFF2,
ANGPTL5, GAN, PTPRN2, KLHL40, GCK, PLEKHA2, SAXO2, LEMD3, GNA14, HELT, RFLNB, CCNE2, HAUS8, EDAR, TRMO, ZNF710, SPRY2, RBM12, FOXK2, MEGF10, SH2D1A, HPDL, RSPH4A, LGR4, PAG1,
CACNA1F, BRINP2, ONECUT1, TNS1, KLF5, FANCA, F13A1, GMNN, TNFAIP1, CITED2, SLX9, SEMA4F, ADISSP, KAZALD1, CACNA1S, MRPL54, NDUFB2, DNMBP, VWDE, BNIP3L, M1AP, IFI35, S100B, TRAF2, INKA1,
VEZT, INSC, GADD45GIP1, SLC27A6, CCN6, MXD3, ZBTB35, B3GNT3, FBXO43, MCF2, POLD3, C1RL, FAM162A, C3AR1, C11orf65, FASTKD1, PRXL2B, ANTXR2, CTSC, RUNX3, LOXHD1, ARID1B, SEZ6, VWA5B2, KLF6,
SRPK2, PDAP1, MPEG1, LRRC23, TMEM101, FSD1L, NDNF, CHST1, GDF6, TRAF7, MAPK9, GPR63, RAG2, CXADR, ST6GALNAC1, SLC2A11, CDK2AP2, POLR2M, CYP21A2, ADAM8, TIPARP, GATAD2B, DNAJA1, STAC3, HSD17B1,
NRG2, RNASEK, DNMT3B, UMODL1, MARCHF7, FNDC10, HOXB6, LPP, LARP6, WDR73, CASQ2, PDYN, FUT9, SLC13A1, ZFPM2, BCAP29, CA5B, TMEM174, TMC1, KCNJ16, TRPC1, EFEMP1, C3, CAPN1, CACNA1G,
MXRA8, DLGAP4, FAM222A, LNPEP, DNAJC18, TBX5, CRIP3, SDK1, NEUROD4, PSTPIP2, ZBTB38, DRD1, MYBPH, RAB3B, ABHD12B, ELAPOR1, SPATA1, GPR153, CTNNBIP1, SMG1, MAGT1, NIPSNAP3A, DPY19L3, LRRTM4, MOS,
ARL4C, TARBP1, DDX20, SAC3D1, ZZEF1, RAB33A, DACH2, DPT, DNAJC14, PCOLCE2, PTAFR, GBX2, PAWR, MRC1, HTRA4, CACNG2, ADAMTS3, ZBTB40, WNT2, FHIP2B, HAUS3, SRPX, GUCY2F, RFESD, DSN1,
MXRA5, SEMA3B, SAMD14, DSP, SLITRK3, SANBR, SERPINF2, ENTREP1, HAUS2, DRC10, BLOC1S5, OSER1, NEK4, UNCX, GPR176, KBTBD11, INPP4B, KGD4, ADAMTS12, EFNA2, RALY, C1QL4, GRK4, CXXC5, PSME2,
RNF34, ZMIZ2, LOX, BORCS7, CREB3L3, SNIP1, NRIP1, CYYR1, NEK11, EPB41L3, TMEM121B, IL2RG, RAPGEF1, MYO9B, RBP4, MAPK10, P2RY4, PYCR2, MTMR4, ETV6, STAT6, GJB3, ITGAL, FAM234B, SLC25A28,
ATRIP, PTX3, FCHO1, LMTK1, ABCA12, NDFIP2, MMP28, RELT, LRGUK, VSTM2B, PCDH11X, CD302, NHEJ1, SSPOP, ERG28, FRMPD3, TAC1, MIF4GD, TNIK, HMX2, FGL2, TASL, TLCD5, STXBP6, CABP4,
HMGXB3, SMAD2, WDR38, LITAF, RAPGEF2, MYDGF, PKP1, MOGAT3, BORA, PACSIN1, TTC17, SLC25A14, PRSS48, FGD4, CDH23, THAP7, WDR41, KIF14, NYAP2, LRRC3B, RRAD, USP44, STMN1, DAB2, C2orf68,
TOX3, ALOX5AP, BACE2, ZFPM1, SMCR8, GPA33, SLC2A10, CCDC177, TMEM38B, TRAFD1, MATN1, EIF5A, PPP1R16B, ARPP19, PLSCR5, GLT8D2, LARP4B, VAV2, USP48, DUSP3, RAB40B, SYCP3, ARHGAP32, MDK, PTPRA,
CPEB4, EIF4EBP1, AP1S1, IGF2BP3, GTSF1, CCDC172, APBB3, RDM1, LTB4R2, C1QTNF4, CEP170, C6orf89, FABP2, YJEFN3, FZD6, ADGRE5, HOXC6, ZNF384, SGCG, CFAP96, HHATL, PHETA1, PFN4, P2RY6, CEP128,
LGI1, TESK1, MYCBP, TMEM150B, LRRIQ3, TP53I11, PCNX1, GSKIP, HHIP, SH2D3C, DENND2B, CLDN6, RC3H1, LOXL4, OPN1LW, ING5, JAKMIP2, NYX, ZC3H6, GJA8, MID1, ZCCHC14, CAV2, HAS3, KCNA6,
ZEB2, TP53, PDZK1, HRAS, HAPLN4, ASCL1, NFATC1, GPHB5, XKR8, GPR61, VWA7, H2BC17, CA14, RNF4, SALL4, MC5R, FBXO5, BTK, DORIP1, SEC22A, BUB1, GNAQ, TAS1R3, NFASC, XKR5,
TNNI2, GTF3C4, EIF1, WDR44, HDGFL3, NAA50, PENK, SH2B2, LOC390937, NDUFB4, ZIC4, SLC1A5, FOXK1, PTTG1IP, RUNX2, LRCH2, ZBTB22, PDGFA, IFIT1, CDC42EP4, NGRN, CBLL1, YWHAH, FGF16, CXorf65,
COL10A1, IL36R, SERINC2, CPLANE1, YY1, NFKBIL1, CP, CCNDBP1, EFHD1, DNER, LGALSL, MARCHF11, PSD3, ANXA1, ZNF800, LINGO2, SLC39A6, FGL1, RRP15, TMTC1, CDC34, MB21D2, TCTA, RAI14, HPX,
MMAB, GOLM2, LYAR, IRF3, KLC2, CORO1A, MTSS1, DEPDC7, ZSWIM7, SMIM15, CELF4, LRRC10, MYCN, SYBU, LRRC18, TMEM98, GLT1D1, TCF7L1, PTN, TCF7L2, PIH1D2, SSTR3, YWHAB, SLC5A1, NHERF1,
BSG, ZAR1, C6, SLC16A1, PARD6B, PPP1R14C, SERPINH1, A1CF, FLT3, MKX, MICOS10-NBL1, AXIN2, ZNF280D, CSKMT, NCF4, CCDC6, MARK4, MAPK12, PPP1R3G, CCDC89, TMEM220, RAVER2, EVPL, PIGF, ASPN,
ZNF346, PAOX, CIDEC, CKMT2, DLGAP1, GPR108, DCP1B, CENPS, RPAIN, TMEM200A, ID2, KLHL41, PSMG1, RFTN2, GNAI3, NDE1, CPZ, ZDHHC22, MORC2, LOXL3, RYBP, IRX6, ACVR1B, SCUBE1, RDH8,
HIF1A, CSAD, PODN, PLEKHA7, BMPR2, FN1, UGGT2, COA5, FASTKD3, PHACTR3, ANKRD28, LOC101929327, MRPL49, SCO2, SUSD4, TMEM203, TASOR, STMN3, AURKAIP1, TMEM63C, VSTM4, MTFR2, FERMT3, CPLX1, APBB1,
INHBB, TPM4, TLX3, PHF8, NCF1, GLI3, RMP64, FGF12, COL2A1, TENM4, NUAK1, SPATA22, CENPS-CORT, CD38, LRRC17, PTGIR, SART1, C2CD2L, ATP2A2, SP9, NCOA2, GPR6, GPR20, HABP2, CCDC28B,
WWC1, HSD11B2, LRRC30, CNBD1, LDLRAD4, GIPC2, CEP70, ANKDD1A, SCRT2, BET1L, USP40, GNPDA1, SF3B4, MGAT3, ARHGEF18, PLA2G4F, GALNT18, CPLANE2, SV2C, EIF5B, MXI1, TMEFF1, WHRN, PRRG3, TCF15,
DZIP1, USF1, PLXNC1, TMEM82, ORAI2, RPLP1, MAN2B2, KCNS3, NFYC, ANKRD1, SIRT1, EGFL6, LRRC10B, DISP2, CIDEB, CAMLG, HOXA2, LRFN3, CLDN23, CHST7, FAM161A, TMCC2, TMEM150C, LATS1, TDRD7,
PLEK, SIK2, ADAMTS17, NDST1, NKX2-1, MPZ, RPGR, HHEX, GPR68, NTF3, ENO4, CHD9, DHX58, KIAA0408, FGD1, TELO2, ADAM23, CLN5, ELL, KCNB2, INAVA, FKBP15, RLF, IGSF9B, EHD4,
C3orf70, COL8A2, COA8, WBP1, VGLL2, NKX2-2, DCTN3, CRYBB1, MACROH2A1, RDH16, NR1D1, MBP, NPFFR1, SLC25A47, NALF1, PRDM16, ANGPTL3, HS1BP3, RBM7, PRDM13, TSHR, FGF11, FGF18, LRP1B, SULT6B1,
PIM2, TEX11, KCNN4, LEO1, MMP2, PHKA1, CREB3L4, GNG13, PRMT2, PIBF1, PTPRE, ZBTB48, ANXA5, NFE2L1, CUX2, CHRNA1, CRYGB, PLAG1, TNFSF10, SCLT1, LSM14A, SP3, SNX7, FNBP4, PIK3R3,
SHKBP1, IRX1, MBD3, SPRYD3, JUP, RETREG1, PTH2R, KHSRP, TAP1, GNAT2, EHMT1, ATAD5, PCBP2, PPARG, SPATA17, HYAL3, NECAB1, PIK3IP1, ANKRD34C, FOXF2, MLNR, ALOXE3, HOXD4, SMTNL2, FAM107A,
GTF3C2, BLZF1, ASB8, SPATS2, GFRA2, KMT2C, ENTREP2, PKP2, CMPK2, CCDC15, RGS16, CDH13, ITGB2, LONRF1, DCAF15, SCUBE3, SLA2, AHNAK, CINP, ARHGAP27, ADAP2, KCNA10, FNBP1L, SYTL1, NUDCD2,
IFT54, TNC, KCNA1, FBXO33, FAM222B, TNFSF13B, SOCS6, COL28A1, LAMP3, ABCA4, LAYN, ANGPT1, CLDN14, OTULIN, MINAR2, TTC32, ATM, ALX1, FOXD3, UBXN2A, SHISA2, ALX3, SLC35D4, LYL1, TRIM33,
KCNMB2, B3GAT1, MB, ZBTB7C, DRGX, F2RL1, NID1, CCNJ, AADACL4, CLRN1, KLF4, TYRO3, UHMK1, OR6C75, RUBCN, DENND1A, TBXT, SASH3, GSTP1, ZSWIM8, KIF22, TRA2A, ACOT11, PDGFD, PHF12,
ATXN7, THTPA, RLIG1, BTG1, CIMIP2C, LSM10, DNM2, ASMT, TTYH2, HS3ST6, RBM20, ZNF395, DRC12, PLIN2, SCAPER, RNF32, PLD6, LRRTM1, HELZ, IRX4, EPO, KIAA1217, FASTKD5, IL17REL, KCNA2,
FAM149B1, ZNF652, ATG16L2, LZTFL1, SUV39H1, ZNF516, SCARA3, GPR137C, BTBD7, ICA1, CRTC3, LEF1, SPOCK1, FAM13A, VWA2, KHDC4, NCOA5, ALCAM, CNIH2, PECAM1, GET1, USF2, SNN, TMEM38A, FOXN2,
MYCT1, TP53INP1, CETP, CIB3, NPBWR1, PRKCG, HYCC2, SULT4A1, PCMTD1, OTUD3, ELK3, MIER3, EMX2, SYNRG, KCNK2, EMX1, INIP, SSUH2, TIAM1, DDR1, MECP2, CNTRL, FAM124B, FGF3, ADCYAP1R1,
CXCR2, PDC, CENPO, SPTBN2, EOLA2, AIDA, C1QL2, ARMH1, LMAN2, FREM2, MCM3AP, MBNL2, MYL9, RNF223, KLHL23, SLC16A8, POMC, LRIT2, MKS1, TLCD1, HPS1, LDHB, CAMK2B, TMEM204, TGFB3,
SMN1, GALNT9, FBXO32, CCDC146, RFX2, CHCHD5, MRPL42, PCGF6, KBTBD8, PEAR1, TRAF1, SSTR5, ADGRD1, SMAD7, HIVEP1, TMOD4, STAP2, PLPP3, SHISA9, NPDC1, CIDEA, PHLDB1, FAM107B, LOC101927680, OCM2,
SACK1H, KCNC3, NR4A3, CCDC137, CPLX4, SETBP1, CDC42SE1, C16orf89, ADGRL4, ETS2, P3H3, ELL2, TNNT3, HTATSF1, FSCN1, MLPH, STK31, SULT2B1, EPCAM, AVPR2, NPHS2, AK7, TLR4, GJA3, NUP153,
RNF180, S100Z, SLC10A3, FAM47E, EHMT2, ABCC12, CALHM6, SYTL5, FREM1, GUCY2C, UVSSA, ABL1, CISH, FMOD, TEX2, HOXB4, STRC, KLHL9, CEP170B, PTGER3, HPCAL4, MLF1, UVRAG, PDZD7, RPAP2,
SHISA7, HTR5A, WNT5A, MAGI1, PLCXD3, SPAG16, DOK6, SPIN1, GGT7, RNF128, SH3RF1, POGZ, ARID5B, FBXO22, NUCKS1, NRBF2, SERINC5, CYTIP, GSG1L, SHC3, PPP1R12C, CHRM4, ATRX, PLA2G12B, PRC1,
YEATS2, PROX1, MMP8, LRP11, TAFA3, TMEM235, OTOGL, FEV, TMEM229A, FAM110D, XKRX, MRPS26, GORASP2, CACNA1I, JPH3, SDHD, FBXO48, LARP4, MAML1, PCDHB3, CHCHD1, SOX8, FKBP11, CCDC61, TPD52,
LIM2, PLEKHS1, MRPS34, NPR3, GPR143, ST3GAL3, ZNF598, WFIKKN1, SLAIN1, ARFIP1, CKAP2, GPATCH2, MLF2, BEND5, FNDC7, MPP1, CXCR4, MYO9A, CALCOCO1, RIPK2, SNPH, NUDT1, FAT3, TEK, PRKRIP1,
TSGA10, BACE1, C1QC, SETX, RASSF5, PRR21, OLFML3, SLC38A6, RBM12B, DYNC2I1, HOXD11, WNT2B, GLIS2, METRNL, FRZB, CDH1, CACNA1H, ADGRA1, ALDOB, PLXNA1, GRPR, CCDC83, NKX2-3, CPSF7, GPR88,
CASP6, CCSAP, INSYN2A, WNT7A, CLEC19A, APPL2, SMIM7, STAT3, TSPAN1, MAPKAPK2, HERC1, NRXN2, CSRNP1, VASH2, NARF, CFAP91, TLE5, SNX16, TRIM25, SRI, CDH4, NOG, NSMCE1, GALNT4, IFNAR1,
FBXO21, BCL7B, ACSBG1, EMILIN1, NSD2, SYT16, MYH6, PDK4, KCNJ15, ABHD14A, HOXB3, GLB1L2, ANK1, FGG, COL5A1, PKDCC, PCOLCE, CALHM2, IKBKE, HMOX1, MYOM2, SBK2, FKBP5, UBA6, TMEM121,
PLEKHG1, MGME1, PDK1, RAB25, COL23A1, CENPL, KCTD6, LIFR, CFAP276, TMEM60, KCNN3, SULT1C2, SAAL1, FAM180A, LIPE, PEA15, SEZ6L2, EIF4B, SKAP1, STOX1, GADD45B, C1QTNF12, MIER2, METTL21C, ZNF319,
KLHL36, GRAP, RBM15, B4GALNT1, GRXCR2, SYNGR3, HECTD2, TMEM192, THSD1, HAND2, CFAP74, PLA2G12A, PAMR1, SLC13A4, SNX1, DDT, RBM24, L1CAM, NEUROD2, UBL4A, CCDC42, F7, GPR26, GRIN3B, IRF2BPL,
BAHD1, RNF217, FOXRED2, SYNPO2L, LGR6, GFAP, TBX19, ANKRD34B, NFKBIB, CHD7, FXYD6, MAP3K13, CLCNKB, FILIP1, EPC1, SORT1, VAX2, TYRP1, NUDT4, MICALL1, ANKRD54, KLF11, LMOD2, SPACA9, TOR4A,
MIEF1, DAZAP2, ESR2, ETV4, PCLAF, MASP2, DIS3L, SLC6A6, OVOL2, C1QTNF9, EIF4EBP2, WNT10A, LYG2, RNF19B, INSR, COX7A2, ACTN2, SLC22A13, NONO, GRHL1, ARHGAP9, RHOBTB3, PCDHA8, GRIP1, ARHGAP39,
LRRTM2, CMTR2, GTF2A1L, XRCC2, STIL, MAP1LC3C, FUNDC1, UBALD2, HLA-DPA1, PRCC, MYOT, PCF11, GASK1B, TRIM55, SYK, P2RX3, TEKTL1, NSD3, CLCC1, LGALS3, ITGAV, FSBP, POU2F3, JAK1, ARSD,
SFI1, KLF12, NXPH2, C3orf18, ISM2, FAM181A, SLC71A1, SV2A, ANK2, TBX3, SNX9, CBLN1, SPDL1, OPTC, SNRNP48, HECW2, LENG8, MTMR11, KRT8, CTTNBP2NL, GNG2, ADRA1D, EDC4, PMF1-BGLAP, MAMDC4,
SIPA1L3, COXFA4L3, RIPK1, PDE6G, PPP3CC, TTC22, GPR55, RPS27L, ITIH6, GPR141, MRPL48, PTPRH, DCUN1D5, MATK, SIM2, SCRN2, CDPF1, ANGPT2, RBMS1, SRFBP1, MAPK4, FAM81B, LRP8, SLC24A5, STRN4,
EEPD1, PTPN5, EXOSC10, GCOM1, SLC35F4, MYRF, ZDHHC1, LOC100288814, CLSTN3, PTPN6, RS1, MIF, RASSF6, CORO6, AMY2A, ERBB2, CFP, MTNR1A, POLE4, APOOL, STAR, EVA1A, PPFIA1, DUOXA2, ASB16,
TENT5A, TMEM14A, DGKI, PDZRN3, FSTL4, CD2AP, PLP2, STING1, IL1RAPL2, HOXC5, IQCB1, PCTP, E4F1, FAM120C, TRIM62, C8G, ELOVL2, FOXB1, SHD, RAB12, PRKAR2B, CRADD, NGB, SYNPR, BANP,
FBXO10, ECT2L, LARP7, CFTR, DNMT3A, GALNS, MARK2, ACVRL1, SAT1, FBXO8, CCDC166, CEP83, CNMD, LCP2, AIRIM, C1QL1, SDHAF4, GPX1, MNX1, RALBP1, TTK, LRRC41, UTP14C, MLXIPL, PTPRJ,
RIBC1, JPH1, SH3BP5, PKHD1L1, KTN1, DSEL, LFNG, CIPC, CDH10, SPATA6, SPTSSB, BARX2, HCAR3, LARP1, CRIP2, SPDEF, DHX32, HSBP1, TFAP4, RARB, SETD7, EDARADD, CDKL5, TMEM37, STRBP,
SCN1B, CADM1, PGLYRP1, MTRFR, SH2D4B, THRB, BNC1, CFAP53, PIK3R2, WSCD1, FSHB, BCL11B, IL20RA, CFDP1, TAFA4, CNOT3, RDX, CAPN3, KCNH3, BMP15, SUN2, LYRM1, TRIP11, CYP11B1, DCAF5,
PALM, HSPB3, IQGAP2, CADM3, AZIN1, NDUFA11, MRPL51, STON2, LIN7C, SYT11, ESR1, ST6GALNAC6, IL6R, LMOD3, OLFML2A, DLX1, WFIKKN2, CBX4, CYSLTR1, ETV5, CALML4, CLDN18, PTPRG, TFAP2E, RSPH14,
ZBTB2, CEP162, NCOR1, KRT222, NAB2, DUSP29, RAD18, RAB34, SLC49A4, TMUB1, DIPK2B, ARID4B, CMTM6, ZNF704, CGA, TSEN54, MPHOSPH10, FBXL21P, NECAB2, DHX40, TENT4A, ALKBH3, IRF7, PMEL, PRKCZ,
KHDRBS1, PLEKHH2, RCBTB1, KCNJ4, MBOAT4, ZCCHC8, CSF1R, DENND11, ABT1, F5, NXNL1, NFRKB, FAM219A, TMEM63B, CHCHD10, YIPF7, FAM131A, GPR160, CDCP1, LYSMD4, KCNQ2, S1PR3, IRX2, IGSF9, MYEF2,
NOD2, SLIRP, KL, SNAPC2, ALDH1A3, ZBTB26, MPL, ASB18, MMP23B, TSR2, RORC, LTBP1, FZD2, MFSD2B, KCNH6, ARHGAP40, COL7A1, CENPK, ARMC9, OR8G5, RNF31, COX20, AK4, PRIMPOL, RGPD5,
CALCR, TCTN1, DDIT4, KREMEN1, KCNJ14, MTX3, TRAM2, SOX4, GMEB1, SBK1, RERE, RGMA, FAM171B, FIGN, ADGRG7, PLD2, HAPLN1, CRABP1, TCEANC2, GPR158, COMMD7, GGT5, VRTN, LEPR, RNPC3,
KCTD12, KIF3C, KIF7, GFOD2, NUAK2, ST8SIA5, ATXN7L2, CRLF3, ZBED4, ACAD9, MYO19, UBAP1, SIK1, EDIL3, KIAA1191, HOMER1, STYXL2, HTRA3, IKZF2, SLC22A4, NABP2, POU4F2, RASSF9, PARD3B, NBEAL2,
F2RL2, PER2, HSF2, EFNA1, ATOH1, LBX1, LACTBL1, BRD1, RHOU, F11R, SELENOM, PCDH9, SMYD2, ST8SIA4, RNF115, ARK2C, KLHL33, OTP, EMSY, CXXC4, TBC1D32, GUCA1B, WDR25, SOX14, FGF7,
DOCK10, LY75, C11orf87, NUF2, CD226, RGS19, NR3C1, ARL11, KCNK10, G6PC1, FAM149A, TP73, MORC3, GLRA2, ELK4, TRIM32, BAG5, FAM117B, ZNF451, PROKR2, ANKLE2, AEBP2, RNPEPL1, ECHDC2, LRRC75A,
ASB4, ZBTB1, MMRN2, FAM78A, ZSWIM2, POU2F2, SPRY4, PTPDC1, MIDN, RBMX, BAIAP2, VWA3A, RASL11B, CLTB, TBX2, SYNC, CDNF, INO80B, ITIH5, GDPD3, DUSP28, TAF4, SLC9A2, NFIL3, LEKR1,
POSTN, VCPIP1, PRTG, KIF18A, LIPG, NFKBID, SCNM1, SOD3, CCDC149, OTX1, GABPB1, C12orf56, TRAIP, PHF23, BACH2, BCOR, CPAMD8, ZNF608, SCAMP4, FOXL3-OT1, ATF6, MTCL3, PRKAG3, SST, GKAP1,
EPHB6, NOPCHAP1, PMF1, BICRAL, FANCF, POFUT4, CAV3, COMMD1, CCDC127, KLHL29, GAB1, P3H4, ADAMTSL2, PTGES3L, UBE2Z, FTCD, NXT2, QSER1, AMN1, SYT17, CDC42EP3, SUN1, ADAR, OAZ1, UNKL,
FBXL8, NRG1, ATP1B4, SFMBT1, CNRIP1, EFHB, DLG5, PLAGL2, CEP57, ZBTB3, MYSM1
